Organism: Homo sapiens
Source: GenCC gene-disease validity submissions

Genes (1):
- LMNA (lamin A/C): supportive (autosomal recessive, Orphanet) PMID:19283854

Disease: dilated cardiomyopathy-hypergonadotropic hypogonadism syndrome
Identifier: MONDO:0008915
